Transcription factor: ZNF154 (zinc finger protein 154)
Species: Homo sapiens
Database: ChEA3 tissue library, all tissues
Content: genes co-expressed with the factor in samples of this tissue

Co-expressed genes (300):
TVP23C, LIN7B, B4GALT4, IGHVII-20-3, SLC25A42, RPL23AP59, SIGLEC7, CLSTN1, BOLL, GRK7, TTC38, ATP5ME, AC156455.2, E2F3P2, DHFR2, ZRANB1, SYNE1, ZNF843, IL27RA, GLB1L3, CH17-472G23.2, RP11-586D19.1, TCF23, PDE6A, OLA1P3,
RP11-307A17.2, BMS1P1, WTIP, EFCAB3, RPL23AP95, ZNF347, CATIP, AC016712.1, MTND4P30, RFTN1P1, SPMIP8, C2orf81, ZBTB8B, RPL23AP38, ZNF718, GUSBP2, RP11-183G22.1, CFAP74, C2orf92, ZNF793, ZNF70, RP11-460N11.2, AP4S1, RP11-286N22.8, ACOT11,
ZNF675, CNPY2, DMC1, BCL2L15, OR7D2, TRIM73, ZNF891, USHBP1, ANKRD26, ZNF382, SAG, FOXL2NB, MCF2L2, PCDHB1, UBXN2A, CEACAM22P, RP11-551L14.4, CA14, ZNF470, PKD1L2, RP11-111M22.2, TMEM212, HSPE1P10, CEP76, PLA2G4C,
CCNB3P1, FAM221A, SNX15, SLC9A4, FAM228B, DLEU1, CHFR, PCDHA9, SLIRP-OT1, ASB3, RP5-1000K24.2, INMT, INO80C, HTN1, PDCD6IPP2, MPV17L, RP11-310N16.1, C15orf61, CA5A, GNLY, SLC60A2, TSLIG3C, ZNF713, CATSPERG, ABCA9,
RP11-455G16.1, NUGGC, SHISA9, ADAMTSL3, UNGP1, SPATA6L, OR10R2, ZNF383, ODF2L, LDC1P, TCEANC2, CCDC122, PKD2L2, SUZ12P1, TTC7B, SLC71A3P, ZNF630, SERF1A, C19orf44, SLC35E3, RP11-153M7.3, RPS2P48, P2RX5-TAX1BP3, ZNF519, RP11-252A24.2,
RPL5P3, CDKL5, GABPB2, ZNF8, C5AR2, ELOCP33, CFAP69, ARHGAP28, RPL31P61, CENPC, AARD, RPAP2, INTU, PCDHA4, YWHAQP5, WHAMMP3, AC000367.1, PACRGL, PPP5D1P, CYP3A43, POLR1HASP, RP11-10O17.1, RSKR, GPR82, ZNF492,
AP006285.1, AP006285.2, ZNF512, RPS6KA5, AP000347.2, POU5F2, MORN3, CFAP97D1, AGO3, WDPCP, TMEM213, CTD-2521M24.4, IZUMO1, ZNF37BP, BMS1P2, HLA-L, ZNF674, RILPL1, PLA2G2D, ZNF431, NPFFR1, ZC3H11D, ZBTB8A, MDM4, ZNF506,
ORC4, PAIP2, HCAR1, ZNF99, ASPA, ZNF26, FSIP2, RP11-74M13.4, SCML2P2, HELB, SLC46A1, FRK, RPP14, RP11-2I17.1, DPY30, F2RL3, DISP2, RP3-499B10.3, RP1-102E24.1, ZNF665, TOGARAM2, NIBAN3, ANTXRLP1, CATSPER2, RP11-15G8.1,
EFCAB11, CCDC125, STARD5, C8orf44, HINFP, ZNF527, CNR2, RP11-566K19.12, KCNV1, LINC00674, ZNF969P, RP11-206L10.8, AP002962.1, LRIG2, DAPK2, IZUMO2, MTFMT, CYB5R5, ARMH4, LRRC37A9P, ZNF726, EFCAB12, ZNF280D, MIPOL1, TMC2,
KLRD1, ZNF774, AP000347.4, PPP2R2D, LY6G5B, FER1L5, BP-2171C21.2, ZNF829, AL023806.1, CROCCP3, SLC27A5, TMEM44, ZNF785, DMAC2L, FAM227A, CSPG4P12, NFATC3, RP5-1063M23.3, KCNG4, C1orf167, ZNF273, RP11-809N15.3, NOTO, RRN3P1, ZNF626,
FAM153CP, FGF22, TERB1, PARGP1, CRPPA, ZNF850, ZNF442, RP11-146N23.1, XKR5, POLR2J3, CYSLTR1, ZSCAN30, OR4A14P, CCDC200, ZNF445, PEAK3, FBXO48, ZNF814, IFT22, TRAPPC2, ZBTB25, ABHD18, NRIP2, ZNF471, ATP6AP1L,
BCAS4, SPIRE2, SAR1B, GRK4, ATP1A4, POLN, CHST12, GRAMD4P3, ZNF714, ZNF486, ARL17B, TPH2, CLN5, DFFB, LRRC36, AC005176.2, LPCAT1, SERGEF, SRGAP3, OPRD1, ZNG1E, DHODH, ZNF397, N4BP2L2, CA5B
